Gene list: glucose metabolic process (GO:0006006)
Species: Caenorhabditis elegans
Database: WormEnrichr library GO Biological Process 2018
Set type: genes annotated to a Gene Ontology biological process

Genes (11):
fbp-1, pgk-1, gpi-1, pck-2, mcp-1, pck-3, tpi-1, pgm-1, dhs-21, C01B4.6, pck-1
